GO term: GATOR2 complex
Species: Candida albicans SC5314
Database: Gene Ontology annotations
Description: A multiprotein subcomplex of the GATOR complex that regulates TORC1 signaling by interacting with the Rag GTPase. In human, this complex consists of WDR24, WDR59, MIOS, SEH1L, and SEC13. In S. cerevisiae, this complex is referred to as SEACAT and contains the Sea2p, Sea3p, Sea4p, Seh1p, Sec13p proteins.
Identifier: GO:0061700
Synonyms: SEACAT complex
Parent terms: is a protein-containing complex; part of Seh1-associated complex
Aspect: cellular component
Evidence codes: IBA biological aspect of ancestor; IEA electronic annotation

Genes annotated directly (1):
- CAALFM_CR10510WA (uncharacterized protein): part of, IEA; IBA

Genes annotated directly: part of, IEA (4):
CAALFM_C304460WA CAALFM_CR01130WA SEC13 SEH1
